microRNA set: (S)-2-hydroxy-acid oxidase activity (GO:0003973)
Species: Mus musculus
Database: miEAA, GO Annotations indirect mature

microRNAs (6):
mmu-miR-129-5p, mmu-miR-511-5p, mmu-miR-369-3p, mmu-miR-712-5p, mmu-miR-1958, mmu-miR-374c-5p
